Compound: TCMDC-125784
Species: Homo sapiens
Database: DGIdb

Targets (7):
- ATAD5 (ATPase family AAA domain containing 5): DTC
- GNAS (GNAS complex locus): DTC
- SMAD3 (SMAD family member 3): DTC
- IDH1 (isocitrate dehydrogenase (NADP(+)) 1): DTC
- NFE2L2 (NFE2 like bZIP transcription factor 2): DTC
- MAPK1 (mitogen-activated protein kinase 1): DTC
- MAPT (microtubule associated protein tau): DTC
